Organism: Homo sapiens
Source: Gene Ontology annotations
Aspect: biological process
Further genes annotated only to more specific terms: 319
Evidence codes: IDA direct assay; IEA electronic annotation; ISS sequence or structural similarity

Genes annotated directly (2):
- MIR21 (microRNA 21): involved in, ISS (part of adenylate cyclase-activating adrenergic receptor signaling pathway; occurs in cardiocyte; part of cardiac muscle hypertrophy)
- PROM2 (prominin 2): involved in, IDA PMID:23583380

Genes annotated directly: involved in, IEA (5):
ITGA2 KAT2A LCN2 PLXNB2 RAB8B

GO term: positive regulation of cell projection organization
Any process that activates or increases the frequency, rate or extent of the process involved in the formation, arrangement of constituent parts, or disassembly of cell projections.
Identifier: GO:0031346
Synonyms: positive regulation of cell projection organisation; up regulation of cell projection organization; up-regulation of cell projection organization; upregulation of cell projection organization
Parent terms: is a regulation of cell projection organization; is a positive regulation of cellular component organization
Regulates: positively regulates cell projection organization
Child terms with annotated genes: positive regulation of neuron projection development (139); positive regulation of axonogenesis (60); positive regulation of dendrite morphogenesis (33); positive regulation of plasma membrane bounded cell projection assembly (114); positive regulation of neuron projection arborization (8); positive regulation of lamellipodium organization (34); positive regulation of dendritic spine maintenance (5)
